Organism: Canis lupus familiaris
Source: Gene Ontology annotations
Aspect: biological process
Evidence codes: IEA electronic annotation; ISS sequence or structural similarity

Genes annotated directly (2):
- ABCB11 (ATP binding cassette subfamily B member 11): involved in, ISS; IEA
- ABCC2 (ATP binding cassette subfamily C member 2): involved in, IEA

Further genes annotated to more specific terms (5):
- ABCB1 (ATP binding cassette subfamily B member 1)
- ALDH3A2 (aldehyde dehydrogenase 3 family member A2)
- RALBP1 (ralA binding protein 1)
- SLC47A1 (solute carrier family 47 member 1)
- SLC47A2 (solute carrier family 47 member 2)

GO term: xenobiotic export from cell
The directed movement of a xenobiotic from a cell, into the extracellular region. A xenobiotic is a compound foreign to the organism exposed to it. It may be synthesized by another organism (like ampicilin) or it can be a synthetic chemical.
Identifier: GO:0046618
Parent terms: is a xenobiotic transport; is a transmembrane transport; is a export from cell
Child terms with annotated genes: xenobiotic detoxification by transmembrane export across the plasma membrane (5)
